# chemokine (C-X-C motif) ligand 12 signaling pathway

Organism: Mus musculus
Source: Gene Ontology annotations
Aspect: biological process
Evidence codes: IEA electronic annotation; ISO sequence orthology

The series of molecular signals initiated by the binding of the chemokine CXCL12 to its receptor on the surface of a target cell, and ending with the regulation of a downstream cellular process, e.g. transcription.

Genes annotated directly (3):
- Oxsr1 (oxidative-stress responsive 1): involved in, IEA; ISO
- Stk39 (serine/threonine kinase 39): involved in, IEA; ISO
- Cxcl12 (C-X-C motif chemokine ligand 12): involved in, ISO

Further genes annotated to more specific terms (5):
- Cxcr4 (C-X-C motif chemokine receptor 4)
- Entrep1 (endosomal transmembrane epsin interactor 1)
- Itch (itchy, E3 ubiquitin protein ligase)
- Trem2 (triggering receptor expressed on myeloid cells 2)
- Wbp1l (WW domain binding protein 1 like)

Identifier: GO:0038146
Synonyms: CXCL12 signaling pathway; SDF1 signaling pathway; stromal cell-derived factor-1 signaling pathway
Parent terms: is a chemokine-mediated signaling pathway
Child terms with annotated genes: CXCL12-activated CXCR4 signaling pathway (6)
